Organism: Homo sapiens
Source: miEAA, miRPathDB Reactome mature

microRNAs (59):
- hsa-let-7b-5p
- hsa-miR-106a-5p
- hsa-miR-106b-5p
- hsa-miR-125a-5p
- hsa-miR-125b-5p
- hsa-miR-1296-3p
- hsa-miR-130b-3p
- hsa-miR-144-5p
- hsa-miR-148a-3p
- hsa-miR-148b-3p
- hsa-miR-152-3p
- hsa-miR-15a-5p
- hsa-miR-15b-5p
- hsa-miR-17-5p
- hsa-miR-182-5p
- hsa-miR-185-5p
- hsa-miR-193a-3p
- hsa-miR-193b-3p
- hsa-miR-195-5p
- hsa-miR-200b-3p
- hsa-miR-200c-3p
- hsa-miR-203a-5p
- hsa-miR-20a-5p
- hsa-miR-212-3p
- hsa-miR-22-3p
- hsa-miR-223-3p
- hsa-miR-23b-3p
- hsa-miR-24-3p
- hsa-miR-25-3p
- hsa-miR-3171
- hsa-miR-328-5p
- hsa-miR-34a-5p
- hsa-miR-34b-5p
- hsa-miR-3616-3p
- hsa-miR-4447
- hsa-miR-4472
- hsa-miR-4700-3p
- hsa-miR-5003-5p
- hsa-miR-5191
- hsa-miR-524-5p
- hsa-miR-556-3p
- hsa-miR-574-3p
- hsa-miR-622
- hsa-miR-642b-5p
- hsa-miR-646
- hsa-miR-663a
- hsa-miR-6756-5p
- hsa-miR-6757-5p
- hsa-miR-6766-5p
- hsa-miR-6795-5p
- hsa-miR-6798-5p
- hsa-miR-6802-5p
- hsa-miR-6805-5p
- hsa-miR-6841-5p
- hsa-miR-6885-5p
- hsa-miR-6887-5p
- hsa-miR-7109-5p
- hsa-miR-92a-3p
- hsa-miR-98-5p

microRNA set: TP53 Regulates Transcription of Cell Cycle Genes
